GO0060501 positive regulation of epithelial cell proliferation involved in lung morphogenesis
Mus musculus, miEAA, miRWalk GO mature

microRNAs (11):
- mmu-miR-128-3p
- mmu-miR-136-5p
- mmu-miR-155-5p
- mmu-miR-17-5p
- mmu-miR-181a-5p
- mmu-miR-190a-5p
- mmu-miR-223-3p
- mmu-miR-34a-5p
- mmu-miR-34b-5p
- mmu-miR-425-5p
- mmu-miR-758-3p
